Relations of Homo sapiens MATCAP2 in curated interaction databases, through Pathway Commons

MATCAP2 interacts with ACTA2 (BioGRID) [PMID 33961781]; ATP6V1A (IntAct/BioGRID) [PMID 30021884]; CAMK2A (BioGRID) [PMID 33961781]; EEF1A2 (BioGRID) [PMID 33961781]; EFR3B (BioGRID) [PMID 33961781]; ELAVL1 (BioGRID) [PMID 19322201]; FTL (BioGRID) [PMID 33961781]; KCNE3 (BioGRID) [PMID 33961781]; MICAL1 (BioGRID) [PMID 33961781]; PIPSL (BioGRID) [PMID 33961781]; PRKAR2B (BioGRID) [PMID 33961781]; SHMT2 (IntAct/BioGRID) [PMID 30021884].